Organism: Caenorhabditis elegans
Source: Gene Ontology annotations
Aspect: biological process
Evidence codes: IMP mutant phenotype

Genes annotated directly (5):
- erh-2 (Enhancer of rudimentary homolog 2): involved in, IMP PMID:31216475
- pid-3 (Protein pid-3): involved in, IMP PMID:31216475
- spt-16 (FACT complex subunit spt-16): involved in, IMP PMID:30336114
- tofu-6 (Embryonic developmental protein tofu-6): involved in, IMP PMID:31216475
- tost-1 (Protein tost-1): involved in, IMP PMID:31216475

Further genes annotated to more specific terms (2):
- atx-2 (Ataxin-2 homolog;Sm domain-containing protein)
- knl-1 (Outer kinetochore KNL1 complex subunit knl-1)

GO term: positive regulation of chromosome segregation
Any process that activates or increases the frequency, rate or extent of chromosome segregation, the process in which genetic material, in the form of chromosomes, is organized and then physically separated and apportioned to two or more sets.
Identifier: GO:0051984
Synonyms: up regulation of chromosome segregation; up-regulation of chromosome segregation; upregulation of chromosome segregation
Parent terms: is a regulation of chromosome segregation; is a positive regulation of cell cycle process
Regulates: positively regulates chromosome segregation
Child terms with annotated genes: positive regulation of mitotic sister chromatid segregation (2)
